Organism: Homo sapiens
Source: Alliance of Genome Resources disease annotations
Evidence codes: IDA direct assay; IEP expression pattern

Associated genes (5):
- PDGFB (platelet derived growth factor subunit B): marker, IEP PMID:19799585
- A2M (alpha-2-macroglobulin): implicated, IDA PMID:10848441
- CAT (catalase): marker, IEP PMID:24092995
- FLT1 (fms related receptor tyrosine kinase 1): marker, IEP PMID:23853629
- MAP3K8 (mitogen-activated protein kinase kinase kinase 8): marker, IEP PMID:28724746

Further genes annotated to more specific terms (1):
- PDGFRB (platelet derived growth factor receptor beta)

Disease: background diabetic retinopathy
This is the earliest stage of diabetic retinopathy, which involves damaged blood vessels in the retina beginning to leak extra fluid and small amounts of blood into the eye.
Identifier: DOID:13208
Synonyms: BDR; non proliferative diabetic retinopathy; nonproliferative diabetic retinopathy; NPDR
Parent terms: is a diabetic retinopathy
Child terms with annotated genes: severe nonproliferative diabetic retinopathy (1)
